microRNA set: GO0031433 telethonin binding
Species: Homo sapiens
Database: miEAA, miRWalk GO mature

microRNAs (3):
hsa-miR-1-3p hsa-miR-26a-5p hsa-miR-361-3p
